# B Cell, lymph node

Organism: Homo sapiens
Source: Human Reference Atlas ASCT+B tables
Organ: lymph node
References: Hsu SM, Jaffe ES. Phenotypic expression of B-lymphocytes. 2. Immunoglobulin expression of germinal center cells. Am J Pathol. 1984 Mar;1143:396-402. PMID: 6364822; PMCID: PMC1900414.; Lee DSW, Rojas OL, Gommerman JL. B cell depletion therapies in autoimmune disease: advances and mechanistic insights. Nat Rev Drug Discov. 2020 Dec 15:1‚Äì21. https://doi.org/10.1038/s41573-020-00092-2. Epub ahead of print. PMID: 33324003; PMCID: PMC7737718.; https://doi.org/10.1038/s41573-020-00092-2

Gene markers (3):
CD19, HLA-DRA, MS4A1

Protein markers (3):
CD19+, CD20+, CD79a+

Located in: Paracortical Cord; Medullary Cord
